# cobalt ion transport

Organism: Rattus norvegicus
Source: Gene Ontology annotations
Aspect: biological process
Evidence codes: IDA direct assay; ISO sequence orthology

The directed movement of cobalt (Co2+) ions into, out of or within a cell, or between cells, by means of some agent such as a transporter or pore.

Genes annotated directly (5):
- Slc41a2 (solute carrier family 41 member 2): involved in, ISO
- Mmgt1 (membrane magnesium transporter 1): acts upstream of or within, ISO
- Slc39a8 (solute carrier family 39 member 8): involved in, IDA PMID:22898811
- Slc30a5 (solute carrier family 30 member 5): acts upstream of or within, ISO
- Slc11a2 (solute carrier family 11 member 2): acts upstream of or within, ISO | involved in, ISO

Identifier: GO:0006824
Synonyms: cobalt transport
Parent terms: is a transition metal ion transport; is a monoatomic cation transmembrane transport
